Organism: Saccharomyces cerevisiae S288C
Source: Gene Ontology annotations
Aspect: cellular component
Evidence codes: IBA biological aspect of ancestor; IDA direct assay

Genes annotated directly (5):
- SUA7: part of, IDA PMID:22751016; IBA
- SSL2 (TFIIH/NER complex ATPase/helicase subunit SSL2): part of, IDA PMID:22751016; IBA
- TFA1: part of, IDA PMID:22751016
- TFA2: part of, IDA PMID:22751016
- BRF1: part of, IBA

GO term: transcription preinitiation complex
A protein-DNA complex composed of proteins binding promoter DNA to form the transcriptional preinitiation complex (PIC), the formation of which is a prerequisite for transcription.
Identifier: GO:0097550
Synonyms: DNA-templated transcriptional preinitiation complex; transcriptional pre-initiation complex; transcriptional preinitiation complex
Parent terms: is a protein-DNA complex
